Organism: Rattus norvegicus
Source: Gene Ontology annotations
Aspect: biological process
Evidence codes: IBA biological aspect of ancestor; IDA direct assay; ISS sequence or structural similarity

Genes annotated directly (2):
- Errfi1 (ERBB receptor feedback inhibitor 1): involved in, IDA PMID:17599051; ISS; IBA
- Zgpat (zinc finger CCCH-type and G-patch domain containing): involved in, ISS

GO term: negative regulation of epidermal growth factor-activated receptor activity
Any process that stops, prevents, or reduces the frequency, rate or extent of EGF-activated receptor activity.
Identifier: GO:0007175
Synonyms: down regulation of epidermal growth factor receptor activity; down-regulation of epidermal growth factor receptor activity; downregulation of epidermal growth factor receptor activity; EGF receptor downregulation; negative regulation of EGF receptor activity; negative regulation of EGFR activity
Parent terms: is a negative regulation of epidermal growth factor receptor signaling pathway; is a negative regulation of protein tyrosine kinase activity; is a negative regulation of signaling receptor activity
